BCL6B (BCL6B transcription repressor)
Homo sapiens, TFLink, small- and large-scale evidence

Targets (140):
TBC1D7 PFN1 SLC27A1 PGM2L1 TCF4 C19orf81 GNE CRK BCAT1 ARMC5 ITPK1 SYPL1 CCND2 ROBO2 SYCP2L GCLM STON2 ELP3 GTF2I DNAJC7 ATP11C CWC25 PRICKLE1 KSR1 CYB5B
FHL1 RUNX1T1 MAPKAPK3 ADAR FRMD6 LGR5 ZNF302 TMBIM6 LDLR VGLL2 TAS2R14 PRR4 CISH ENPP2 DDB2 ARHGAP24 HELB HCN4 NAA35 CORO1C CMTR2 PIWIL2 MPHOSPH8 ENDOV SUB1
RETREG1 ARID1B TLCD4 VGLL4 ZNF74 CAPN8 VWA8 ELOVL6 CTSS CCDC85C IPO11 DSP TBCD EFCAB14 NRCAM G2E3 SPIN1 HNRNPD SYNPO2 CEP76 NRL HERC5 DPH2 USO1 LONP2
PRH1 USP25 WDR75 CSF3R FASTKD1 PSMA1 UBQLN1 CASP6 UXS1 EMC4 HSP90B1 LAMTOR5 STAT1 WWP2 COMMD3-BMI1 GPM6B NRG4 AASS AMN1 ENO3 COMMD3 SDSL TNC AFG3L2 REXO2
XPO6 TLE2 SEPHS1 FBXL19 KCNQ2 PTCH1 ALPK1 GULP1 NIPSNAP2 MDM4 MCOLN3 AMPH KBTBD6 AFF3 MAD1L1 MLKL UBB AP2B1 SOCS2 PAIP1 ZNF19 USPL1 BCL6 GPCPD1 SLMAP
ZNF227 MED24 ARHGEF12 ICE2 RCHY1 TMEM266 SIX2 ESM1 ANK3 PPP2R2A NKX3-2 UQCC4 RCN1 MECOM MUL1
